microRNA set: Mapkapk3
Species: Mus musculus
Database: miEAA, miRTarBase mature

microRNAs (2):
mmu-miR-15a-5p, mmu-miR-340-5p
